Organism: Danio rerio
Source: FishEnrichr library GO Biological Process 2018
Set type: genes annotated to a Gene Ontology biological process

Genes (14):
- si:ch211-215c18
- churc1 (churchill domain containing 1)
- thy1 (Thy-1 cell surface antigen)
- srgap3 (SLIT-ROBO Rho GTPase activating protein 3)
- arpin (actin related protein 2/3 complex inhibitor)
- arhgap4a (Rho GTPase activating protein 4a)
- srgap1b (SLIT-ROBO Rho GTPase activating protein 1b)
- llgl2 (LLGL scribble cell polarity complex component 2)
- srgap2 (SLIT-ROBO Rho GTPase activating protein 2)
- wnt11 (wingless-type MMTV integration site family, member 11)
- srgap1a (SLIT-ROBO Rho GTPase activating protein 1a)
- arhgap4b (Rho GTPase activating protein 4b)
- si:dkeyp-69c1
- s1pr2 (sphingosine-1-phosphate receptor 2)

Gene set: negative regulation of cell motility (GO:2000146)
